Gene set: PE(20:0/22:0)
Species: Homo sapiens
Database: Harmonizome dataset HMDB Metabolites of Enzymes
Link: http://www.hmdb.ca/metabolites/HMDB09237
Set type: metabolite
Association: protein-metabolite associations by manual literature curation
Measurement: association by literature curation

Genes (42):
- PLSCR2 (phospholipid scramblase 2)
- ATP10D (ATPase phospholipid transporting 10D (putative))
- ATP10A (ATPase phospholipid transporting 10A (putative))
- PISD (phosphatidylserine decarboxylase)
- ABHD4 (abhydrolase domain containing 4, N-acyl phospholipase B)
- PLA2G2E (phospholipase A2 group IIE)
- ATP8B2 (ATPase phospholipid transporting 8B2)
- PLA2G5 (phospholipase A2 group V)
- SELENOI (selenoprotein I)
- ATP9A (ATPase phospholipid transporting 9A)
- PLA2G2D (phospholipase A2 group IID)
- PLD2 (phospholipase D2)
- ATP8B4 (ATPase phospholipid transporting 8B4 (putative))
- PLA2G4A (phospholipase A2 group IVA)
- PLA2G2F (phospholipase A2 group IIF)
- ATP11A (ATPase phospholipid transporting 11A)
- PEMT (phosphatidylethanolamine N-methyltransferase)
- PLD3 (phospholipase D family member 3)
- PLD1 (phospholipase D1)
- PLA2G6 (phospholipase A2 group VI)
- PLA2G12B (phospholipase A2 group XIIB)
- PEBP4 (phosphatidylethanolamine binding protein 4)
- ATP8B1 (ATPase phospholipid transporting 8B1)
- PLSCR4 (phospholipid scramblase 4)
- ATP11B (ATPase phospholipid transporting 11B (putative))
- CEPT1 (choline/ethanolamine phosphotransferase 1)
- PEBP1 (phosphatidylethanolamine binding protein 1)
- NAPEPLD (N-acyl phosphatidylethanolamine phospholipase D)
- PLA2G10 (phospholipase A2 group X)
- ATP10B (ATPase phospholipid transporting 10B (putative))
- ATP8A2 (ATPase phospholipid transporting 8A2)
- PLSCR1 (phospholipid scramblase 1)
- ATP11C (ATPase phospholipid transporting 11C (ATP11C blood group))
- PLA2G4B (phospholipase A2 group IVB)
- PLTP (phospholipid transfer protein)
- ATP8A1 (ATPase phospholipid transporting 8A1)
- PLSCR5 (phospholipid scramblase family member 5)
- PLA2G3 (phospholipase A2 group III)
- PLD4 (phospholipase D family member 4)
- PLSCR3 (phospholipid scramblase 3)
- ATP8B3 (ATPase phospholipid transporting 8B3)
- PLA2G1B (phospholipase A2 group IB)
